Phenotype: abnormal forelimb morphology
Species: Mus musculus
Database: Mouse Genome Informatics, Mammalian Phenotype annotations of single-gene genotypes
Description: any structural anomaly of the projecting rostral-most paired appendages of an animal trunk, used in particular for movement and grasping; usually denotes the arm or front limb in mammalian species
Identifier: MP:0000550
Parent terms: is a abnormal limb morphology
Child terms with annotated genes: absent forelimb (3); abnormal forelimb stylopod morphology (96); abnormal forelimb zeugopod morphology (108); short forelimb (13); abnormal forelimb joint morphology (9)

Genes whose perturbation gives this phenotype (59):
- Adgrg6 (adhesion G protein-coupled receptor G6): Adgrg6<em1Jlp>/Adgrg6<em1Jlp> PMID:34767447
- am (amputated): am/am
- Bmp4 (bone morphogenetic protein 4): Bmp4<tm1.1Jlch>/Bmp4<tm1.1Jlch> PMID:16624858; Bmp4<tm1.1Jlch>/Bmp4<tm2Blh> PMID:16624858
- Bmp5 (bone morphogenetic protein 5): Bmp5<se>/Bmp5<se> PMID:5692092; Bmp5<se-Ca>/Bmp5<se-Ca> PMID:5692092
- Ccl4 (C-C motif chemokine ligand 4): Ccl4<em1(IMPC)Bay>/Ccl4<em1(IMPC)Bay>
- Cdo1 (cysteine dioxygenase 1, cytosolic): Cdo1<tm1.1Mhst>/Cdo1<tm1.1Mhst> PMID:21693692
- Chkb (choline kinase beta): Chkb<rmd>/Chkb<rmd> PMID:16371353
- cl: cl/cl
- Col1a1 (collagen, type I, alpha 1): Col1a1<tm1(hs1473-PITX1)Smun>/Col1a1<+> PMID:23022097
- Col1a2 (collagen, type I, alpha 2): Col1a2<oim>/Col1a2<oim> PMID:8446583
- Col2a1 (collagen, type II, alpha 1): Col2a1<Rgsc856>/Col2a1<+>
- Ctsa (cathepsin A): Ctsa<tm2b(EUCOMM)Hmgu>/Ctsa<tm2b(EUCOMM)Hmgu>
- Cyp26b1 (cytochrome P450, family 26, subfamily b, polypeptide 1): Cyp26b1<tm1Hmd>/Cyp26b1<tm1Hmd> PMID:15030763
- Disp1 (dispatched RND transporter family member 1): Disp1<icb>/Disp1<icb> PMID:12372258
- Dkk1 (dickkopf WNT signaling pathway inhibitor 1): Dkk1<tm1Lmgd>/Dkk1<tm1Lmgd> PMID:11702953
- Efemp2 (epidermal growth factor-containing fibulin-like extracellular matrix protein 2): Efemp2<tm1.1Chu>/Efemp2<tm1.1Chu> PMID:26178373
- Evx2 (even-skipped homeobox 2): Evx2/Hoxd13<tm5.1(Hoxd11/lacZ)Ddu>/Evx2/Hoxd13<tm5.1(Hoxd11/lacZ)Ddu> PMID:8674109
- Fgfr1 (fibroblast growth factor receptor 1): Fgfr1<tm4Jrt>/Fgfr1<tm4Jrt> PMID:9694798
- Fkbp10 (FK506 binding protein 10): Fkbp10<tm2a(EUCOMM)Wtsi>/Fkbp10<tm2a(EUCOMM)Wtsi> PMID:24777781
- Fmn1 (formin 1): Fmn1<ld-TgHD>/Fmn1<ld-TgHD> PMID:2997621
- Gdf5 (growth differentiation factor 5): Gdf5<em1(IMPC)H>/Gdf5<em1(IMPC)H>
- Golph3 (golgi phosphoprotein 3): Golph3<em1(IMPC)Tcp>/Golph3<em1(IMPC)Tcp>
- Grem1 (gremlin 1, DAN family BMP antagonist): Grem1<tm1Rmh>/Grem1<tm1Rmh> PMID:12808456
- Hand2 (heart and neural crest derivatives expressed 2): Hand2<tm1Dsr>/Hand2<tm1Dsr> PMID:10804186
- Hic1 (hypermethylated in cancer 1): Hic1<tm1Sbb>/Hic1<tm1Sbb> PMID:10655551
- Hoxd12 (homeobox D12): Hoxd12<tm1Mrc>/Hoxd12<tm1Mrc> PMID:8620844; Hoxd12<m1Hsj>/Hoxd12<m1Hsj> PMID:19108020
- Hoxd13 (homeobox D13): Evx2/Hoxd13<tm5.1(Hoxd11/lacZ)Ddu>/Evx2/Hoxd13<tm5.1(Hoxd11/lacZ)Ddu> PMID:8674109
- Hspg2 (perlecan (heparan sulfate proteoglycan 2)): Hspg2<tm1Nid>/Hspg2<tm1Nid> PMID:10545953
- Lbr (lamin B receptor): Lbr<em1(IMPC)Tcp>/Lbr<em1(IMPC)Tcp>
- Lbx1 (ladybird homeobox 1): Lbx1<tm1Gld>/Lbx1<tm1Gld> PMID:10603357; Lbx1<tm1Thbr>/Lbx1<tm1Thbr> PMID:10508520
- Lgi4 (leucine-rich repeat LGI family, member 4): Lgi4<clp>/Lgi4<clp> PMID:1652607; Lgi4<tm1Sjm>/Lgi4<tm1Sjm> PMID:21068328
- lgl (legless): lgl/lgl PMID:3406741
- Lrp4 (low density lipoprotein receptor-related protein 4): Lrp4<tm1Her>/Lrp4<tm1Her> PMID:16207730
- Lrp6 (low density lipoprotein receptor-related protein 6): Lrp6<tm1.2Cjz>/Lrp6<tm1.2Cjz> PMID:19653321
- Met (met proto-oncogene, receptor tyrosine kinase): Met<tm4Cpo>/Met<tm2Cpo> PMID:12397180; Met<tm2Cpo>/Met<tm2Cpo> PMID:8898205
- Mmp14 (matrix metallopeptidase 14 (membrane-inserted)): Mmp14<tm1Hbh>/Mmp14<tm1Hbh> PMID:10520996
- Morc2a (microrchidia 2A): Morc2a<em1(IMPC)Wtsi>/Morc2a<em1(IMPC)Wtsi>
- Nabp2 (nucleic acid binding protein 2): Nabp2<tm1.2Kkha>/Nabp2<tm1.2Kkha> PMID:23408915
- Npr2 (natriuretic peptide receptor 2): Npr2<em1(IMPC)H>/Npr2<em1(IMPC)H>
- Pcsk5 (proprotein convertase subtilisin/kexin type 5): Pcsk5<vcc>/Pcsk5<vcc> PMID:18519639
- Pdpk1 (3-phosphoinositide dependent protein kinase 1): Pdpk1<tm1Bcol>/Pdpk1<tm1Bcol> PMID:16219676
- pf (pupoid fetus): pf/pf
- Rdh10 (retinol dehydrogenase 10 (all-trans)): Rdh10<trex>/Rdh10<trex> PMID:17473173
- Reck (reversion-inducing-cysteine-rich protein with kazal motifs): Reck<tm1.1Noda>/Reck<tm2.2Noda> PMID:23213437
- Ripk4 (receptor-interacting serine-threonine kinase 4): Ripk4<tm1Pmh>/Ripk4<tm1Pmh> PMID:25430793
- Rpl38 (ribosomal protein L38): Rpl38<Ts>/Rpl38<+> PMID:14779008
- Rspo2 (R-spondin 2): Rspo2<ftls>/Rspo2<ftls> PMID:12782276; Rspo2<tm1Hoka>/Rspo2<tm1Hoka> PMID:18067586; Rspo2<ftls>/Rspo2<ftls> PMID:22610508
- Smad3 (SMAD family member 3): Smad3<tm1Cxd>/Smad3<tm1Cxd> PMID:11285272
- Sp8 (trans-acting transcription factor 8): Sp8<tm1Smb>/Sp8<tm1Smb> PMID:14526104; Sp8<tm1Aman>/Sp8<tm1Aman> PMID:14597661
- Spin1 (spindlin 1): Spin1<tm1.2Rosc>/Spin1<tm1.2Rosc> PMID:29168801
- Tbx3 (T-box 3): Tbx3<tm1Pa>/Tbx3<tm1Pa> PMID:12668638
- Tcf7 (transcription factor 7, T cell specific): Tcf7<tm1a(EUCOMM)Wtsi>/Tcf7<tm1a(EUCOMM)Wtsi>
- Tnni2 (troponin I, skeletal, fast 2): Tnni2<tm1Sgao>/Tnni2<tm1Sgao> PMID:25340332; Tnni2<tm1Sgao>/Tnni2<+> PMID:25340332
- Tpo (thyroid peroxidase): Tpo<em1(IMPC)H>/Tpo<em1(IMPC)H>
- Trp63 (transformation related protein 63): Trp63<tm1Fmc>/Trp63<tm1Fmc> PMID:10227294
- Twist1 (twist basic helix-loop-helix transcription factor 1): Twist1<tm1Bhr>/Twist1<tm2.1Bhr> PMID:17868088; Twist1<tm1Bhr>/Twist1<tm1Bhr> PMID:17868088
- vsd: vsd/vsd PMID:15548583
- Wnt7a (WNT family member 7A): Wnt7a<px>/Wnt7a<px>; Wnt7a<px-J>/Wnt7a<px-J>; Wnt7a<px-2J>/Wnt7a<px-2J>
- Zbtb16 (zinc finger and BTB domain containing 16): Zbtb16<tm1Ppp>/Zbtb16<tm1Ppp> PMID:10835630

Further genes annotated to more specific terms (133):
Shh, Timp1, Nipbl, Ltbp1, Cyp51, Phospho1, Ostm1, Dbf, Stac3, Fgf9, Hoxa11, Chuk, Hotair, Esr2, Sfrp2, Fbf1, Sparc, Cbs, Bmpr1b, Rab23, Hoxc8, Socs2, Cibar1, Pgr, Rala,
Bmper, Lnpk, Bpnt2, Inpp4b, Mmp16, Amer1, Nsun2, Cacna1s, Lmx1b, Dusp3, Ids, Wdr4, Evc2, Pkd1, Evc, Ift172, Ror2, Islr, Smpd3, Fbn1, Tnf, Pax8, Csgalnact1, fl, Fgfr3,
Runx3, Aktip, Fbn2, Ccd, Cilk1, Acan, Lrrk1, Col9a2, Pds5b, Snapc4, Tram2, Vkorc1, Phex, Hdac8, Kdf1, Tfap2a, Tgfb2, Prrx1, Tent5a, Ccn2, Prickle1, Rpl10a, Duoxa2, Sfn, Lep,
Slc29a4, Pappa2, Pax1, stm, Ofd1, Egr2, Enpp1, Nbr1, Tbx15, Atp11a, Cpap, Irf6, Gli3, Thra, tch, Esr1, Scx, Flnb, Cdk20, Npat, Il6st, Fgf18, Ihh, Sox9, Prkg2,
Cdkn1c, Hoxd9, Gli2, Ryk, Sc5d, Zfhx4, Sik3, Pthlh, Cyp27b1, Ift80, Gsc, Ifitm5, Zeb1, Pkdcc, Foxc1, Wnt5a, Xylt1, Runx2, Dym, Fgfr2, Tgfbr3, Recql4, Mirc1, Postn, Ano6,
Elovl4, Tcf7l2, Adamts17, Kdm6b, Hoxd11, Slc10a7, Fgf10, Pbxip1
